Multifocal cerebral white matter abnormalities
Homo sapiens, DisGeNET, all sources

UMLS: C1833434
Class: Finding

Score 0.1 to 0.3 (10):
- ADAR (adenosine deaminase RNA specific)
- SLC25A15 (solute carrier family 25 member 15)
- RNASEH2A (ribonuclease H2 subunit A)
- TREX1 (three prime repair exonuclease 1)
- SAMHD1 (SAM and HD domain containing deoxynucleoside triphosphate triphosphohydrolase 1)
- IFIH1 (interferon induced with helicase C domain 1)
- RNASEH2B (ribonuclease H2 subunit B)
- TRAPPC9 (trafficking protein particle complex subunit 9)
- RNASEH2C (ribonuclease H2 subunit C)
- D2HGDH (D-2-hydroxyglutarate dehydrogenase)
